Organism: Homo sapiens
Source: Harmonizome dataset NURSA Protein-Protein Interactions
Set type: interacting protein
Association: protein-protein associations by co-occurrence of proteins in complexes recovered using IP-MS
Measurement: protein complex by immuno-precipitation followed by mass spectrometry

Genes (21):
PRPF40A, PSMC1, UBQLN1, NKAIN3, EIF3C, H2AC7, ARMC3, IFT172, CASP7, SCN2A, DPYSL3, DPYSL2, TCEA1, MINK1, RAD51, IPO7, RAB11A, CLCN1, ITCH, THSD1, PRKAR2B

Set: UBQLN4
ubiquilin 4.  (NCBI Entrez Gene Database, 56893)
Link: http://www.ncbi.nlm.nih.gov/gene/56893
